Organism: Escherichia coli K-12
Source: Gene Ontology annotations
Aspect: molecular function
Evidence codes: IDA direct assay

Genes annotated directly (1):
- fepA: enables, IDA PMID:35101443

GO term: enterobactin binding
Binding to enterobactin.
Identifier: GO:1903981
Synonyms: enterochelin binding
Parent terms: is a macrolide binding; is a anion binding; is a heterocyclic compound binding
